Organism: Homo sapiens
Source: Enrichr library GO Cellular Component 2026
Set type: genes annotated to a Gene Ontology cellular component
Resource: http://www.geneontology.org/

Genes (53):
CACNB4, RYR3, ASPH, SMDT1, CACNA1H, CACNB3, CACNA1I, FKBP1B, CACNG2, ATP2A1, TRPC5, CACNA1A, CASQ2, CACNA1B, CACNB2, CACNA2D1, CACHD1, CACNA2D3, CACNA1D, MICU3, CACNB1, CALM2, PDE4D, STAC3, PTPA,
CACNA1S, PKD2L1, CALM1, TRPC4, PRKACA, ORAI1, AKAP6, SESTD1, CALM3, MCUB, CACNG3, PKD1L1, CACNA1G, CACNG7, RYR2, PDE4B, CACNA2D2, MICU2, PKD1, MICU1, CACNG8, CACNA1E, CACNG6, MCU, CACNA1F,
RYR1, CACNA1C, CACNA2D4

Gene set: Calcium Channel Complex (GO:0034704)
